Natural killer cell, Brain, Glioma
Homo sapiens, CellMarker 2.0

Cell Ontology: CL:0000623
Papers: Matrix Remodeling-Associated Protein 8 as a Novel Indicator Contributing to Glioma Immune Response by Regulating Ferroptosis. Frontiers in immunology 2022 (PMID 35281049)
Tissue: Brain
Condition: Glioma

Marker genes (1):
- MXRA8 (matrix remodeling associated 8): review (PMID 35281049)
